GO0007611 learning or memory
Homo sapiens, miEAA, miRWalk GO mature

microRNAs (79):
- hsa-let-7b-5p
- hsa-let-7c-5p
- hsa-let-7d
- hsa-let-7d-5p
- hsa-miR-1-3p
- hsa-miR-100-5p
- hsa-miR-101-3p
- hsa-miR-103a-3p
- hsa-mir-106a
- hsa-mir-106b
- hsa-miR-106b-5p
- hsa-miR-107
- hsa-miR-1180-3p
- hsa-miR-122-5p
- hsa-miR-1229-3p
- hsa-miR-124-3p
- hsa-miR-125b-5p
- hsa-miR-1296-5p
- hsa-miR-130b-3p
- hsa-miR-141-3p
- hsa-miR-142-3p
- hsa-miR-144-3p
- hsa-miR-148b-3p
- hsa-miR-149-5p
- hsa-miR-150-5p
- hsa-miR-15b-5p
- hsa-miR-16-5p
- hsa-miR-17-3p
- hsa-miR-17-5p
- hsa-miR-181b-5p
- hsa-miR-183-5p
- hsa-miR-18a-5p
- hsa-miR-192-5p
- hsa-miR-193b-3p
- hsa-miR-19a-3p
- hsa-miR-19b-3p
- hsa-miR-20a-3p
- hsa-miR-20a-5p
- hsa-miR-21-5p
- hsa-miR-210-3p
- hsa-miR-214-3p
- hsa-miR-215-5p
- hsa-miR-216a-5p
- hsa-miR-217-5p
- hsa-miR-218-5p
- hsa-miR-22-3p
- hsa-miR-221-3p
- hsa-miR-222-3p
- hsa-miR-223-3p
- hsa-miR-23a-3p
- hsa-miR-23b-3p
- hsa-miR-24-2-5p
- hsa-miR-24-3p
- hsa-miR-26a-5p
- hsa-miR-26b-5p
- hsa-miR-296-3p
- hsa-miR-29a-3p
- hsa-miR-29b-3p
- hsa-miR-30a-5p
- hsa-miR-330-3p
- hsa-miR-331-3p
- hsa-miR-335-5p
- hsa-miR-346
- hsa-miR-34a-5p
- hsa-miR-374b-5p
- hsa-miR-375-3p
- hsa-miR-423-3p
- hsa-miR-484
- hsa-miR-494-3p
- hsa-miR-505-3p
- hsa-miR-519a-3p
- hsa-miR-519c-3p
- hsa-miR-519d-3p
- hsa-miR-671-5p
- hsa-miR-760
- hsa-miR-877-5p
- hsa-miR-92a-3p
- hsa-miR-92b-5p
- hsa-miR-93-5p
